Organism: Homo sapiens
Source: ChEA3 tissue library, cervix
Content: genes co-expressed with the factor in samples of this tissue

Co-expressed genes (300):
ARL1, LYSMD3, MICU2, UBA3, PBX3, SMARCE1, NUCB2, TRIM23, XRN2, ZBTB41, RMND1, RNF146, OXR1, EIF3E, CEP170, TMX3, FRS2, EEA1, TCEAL9, ARMCX1, TCEAL8, ZNF260, UFL1, TMEM263, MOB1B,
YES1, MSANTD3-TMEFF1, GABPA, MBIP, PPP1R12A, TOPORS, RRM2B, DYNC1I2, TMEM64, KLHL7, ZNF25, DYNLT3, UFM1, GPX8, RIN2, RASSF3, TCAF1, ARFIP1, SERINC1, KYAT3, MRFAP1L1, COG6, FEZ1, LCA5, BDH2,
CGGBP1, SP3, KATNA1, BBS7, SH3GLB1, COPS2, CREBL2, ZC3H13, SPART, PRKAR1A, TXNL1, RGS7, ARHGAP24, HSPA13, KRCC1, PDPN, ADH5, RAB23, USO1, PPIG, VAMP4, FIG4, MDFIC, ACTR6, BLOC1S5,
METTL14, TMEM117, TRIQK, TSPYL5, ZNF627, ZMYND11, RBP1, DCPH1, CRNKL1, ANTXR2, ZNF214, GSPT2, TCEAL1, TSPAN5, RP11-722G7.1, SPRED1, ADPRM, ZC2HC1A, FKBP7, AK3, RNF11, MMUT, OSBPL8, SCYL2, RND3,
LPAR1, ZNF184, NUDT12, PFDN4, SAR1A, EIF4A2P1, RAB9B, TPT1, IMPACT, PCMTD1, EPS15, SCPEP1, RCBTB1, DDX50, PCDHGB5, ZFP28, ZSCAN23, H2BW2, NR0B1, C1GALT1, PKIA, MAT2B, ZNF354A, AP1S2, LACC1,
CCDC112, SLC35D2, FNDC4, EVC2, SUCLA2, CFAP97, RMDN1, SRPX, UPF2, ECHDC1, IFT74, PRDM8, PIK3CA, GDI2, TMSB15A, EDA2R, ZNF443, GNAQ, DESI2, ZNF436, UBL3, TRAPPC6B, CCNG2, LNPK, UBXN4,
RAB2A, LL0XNC01-240C2.1, APAF1, KLHL20, TSNAX, C8orf48, MAGED4, TMEM200A, SLFN5, VEZT, TRIM5, PRKG2, CHMP2B, PDGFD, GPR161, CLDN11, BEX4, STAM2, TBC1D19, KIF5B, CORO2B, REXO2, MAGED4B, MOSPD1, PDCL,
CRYZ, SCOC, POLR2M, MIMS2, PTGER2, SFRP1, GAS2, PPP2R3A, ZNF606, SCP2, PCDHGA11, ITGB1, OSBPL1A, ATP5PBP5, ATG12, EDEM3, PRIMPOL, APPBP2, ITM2B, TIPRL, LRCH2, TMEM230, PKD2, TMEM35A, CCDC8,
TMEM106B, ATG14, SGCB, TMEM87B, PCDHGB7, DNAI3, CDO1, DKK3, SECISBP2L, RAB11A, MTCL3, MMP3, SCARB2, PURG, RAB9A, SNX30, ZNF287, CCNG1, HS3ST3A1, PCDH10, MAGEH1, C19orf18, KCND2, NEDD1, PCDHGB4,
BNIP2, TWF1, DOK5, ARMC9, ST6GALNAC3, LEPR, CTSK, F2RL1, MIOS, SLC44A1, RP11-798K23.5, IL17RD, ANKRA2, HPF1, SPAST, LRRC66, SYT11, RXFP1, TMEM184C, RHOQ, KLHL4, MMP2, TCEAL2, ZNF92, CCDC178,
MLPH, SCFD1, SS18, CTSO, GTF2IP4, L3MBTL3, TRIM60P18, SAV1, VAT1L, PCDHGA12, LUM, TMX4, NUDT11, SRPX2, TBC1D3E, SLC35A5, CDK19, BRINP1, SEMA3C, CDH20, CDH13, RP11-703I16.3, GNG8, SYT1, HOXD13,
RNF20, ZNF577, PCDHA2, KIDINS220, DARS1, TMEFF1, RAB6A, STMN2, MITF, NAP1L3, ARHGAP12, CTHRC1, RWDD4, F2R, OLFML3, PCDHA3, STON1, HOXD12, PAMR1, AP1AR, IFI16, ALDH1A1, SNX9, DPP4, PXK

Transcription factor: NFYB (nuclear transcription factor Y subunit beta)
